Organism: Homo sapiens
Source: DSigDB
Evidence: approved drug, PubChem bioassay activity

Targets (114):
- ABL1 (ABL proto-oncogene 1, non-receptor tyrosine kinase): Kd 0.009 uM; Kd 0.0098 uM; Kd 0.013 uM; Kd 0.014 uM
- ABL2 (ABL proto-oncogene 2, non-receptor tyrosine kinase): Kd 0.069 uM; Kd 0.13 uM
- ACVR1 (activin A receptor type 1): Kd 0.15 uM
- ACVRL1 (activin A receptor like type 1): Kd 0.47 uM
- ALK (ALK receptor tyrosine kinase): Kd 2.1 uM
- AURKC (aurora kinase C): Kd 1.5 uM
- AXL (AXL receptor tyrosine kinase): Kd 0.25 uM
- BLK (BLK proto-oncogene, Src family tyrosine kinase): Kd 0.066 uM
- BMPR1B (bone morphogenetic protein receptor type 1B): Kd 0.24 uM
- BTK (Bruton tyrosine kinase): Kd 1.7 uM
- CDC42BPA (CDC42 binding protein kinase alpha): Kd 2.6 uM
- CDC42BPB (CDC42 binding protein kinase beta): Kd 2.5 uM
- CDC42BPG (CDC42 binding protein kinase gamma): Kd 2.2 uM
- CDK7 (cyclin dependent kinase 7): Kd 4.1 uM
- CIT (citron rho-interacting serine/threonine kinase): Kd 1.8 uM
- COQ8A (coenzyme Q8A): Kd 4.5 uM
- COQ8B (coenzyme Q8B): Kd 1.7 uM
- CSF1R (colony stimulating factor 1 receptor): Kd 1.2 uM
- CSK (C-terminal Src kinase): Kd 2.5 uM; Kd 3.7 uM
- CSNK1E (casein kinase 1 epsilon): Kd 1.5 uM; Kd 3.0 uM
- DDR1 (discoidin domain receptor tyrosine kinase 1): Kd 0.011 uM
- DDR2 (discoidin domain receptor tyrosine kinase 2): Kd 0.32 uM
- EGFR (epidermal growth factor receptor): Kd 0.0048 uM; Kd 0.0059 uM; Kd 0.0079 uM; Kd 0.0087 uM
- EPHA1 (EPH receptor A1): Kd 0.23 uM
- EPHA10 (EPH receptor A10)
- EPHA2 (EPH receptor A2): Kd 1.1 uM; Kd 1.9 uM
- EPHA3 (EPH receptor A3): Kd 1.8 uM; Kd 2.0 uM
- EPHA4 (EPH receptor A4): Kd 1.6 uM; Kd 4.3 uM
- EPHA5 (EPH receptor A5): Kd 0.24 uM; Kd 0.31 uM
- EPHA6 (EPH receptor A6): Kd 0.05 uM; Kd 0.065 uM
- EPHA7 (EPH receptor A7): Kd 2.4 uM; Kd 3.4 uM
- EPHA8 (EPH receptor A8): Kd 0.091 uM; Kd 0.16 uM
- EPHB1 (EPH receptor B1): Kd 0.29 uM; Kd 0.54 uM
- EPHB2 (EPH receptor B2): Kd 0.44 uM
- EPHB3 (EPH receptor B3)
- EPHB4 (EPH receptor B4): Kd 0.52 uM; Kd 2.6 uM
- EPHB6 (EPH receptor B6): Kd 0.076 uM
- ERBB2 (erb-b2 receptor tyrosine kinase 2): Kd 2.6 uM
- ERBB3 (erb-b2 receptor tyrosine kinase 3): Kd 0.16 uM
- ERBB4 (erb-b2 receptor tyrosine kinase 4): Kd 0.48 uM
- FGFR1 (fibroblast growth factor receptor 1): Kd 0.56 uM; Kd 5.3 uM
- FGFR2 (fibroblast growth factor receptor 2): Kd 1.1 uM; Kd 5.5 uM
- FGFR3 (fibroblast growth factor receptor 3): Kd 0.24 uM; Kd 1.6 uM; Kd 6.9 uM
- FGFR4 (fibroblast growth factor receptor 4): Kd 2.3 uM
- FGR (FGR proto-oncogene, Src family tyrosine kinase): Kd 0.27 uM; Kd 2.2 uM
- FLT1 (fms related receptor tyrosine kinase 1): IC50 0.025 uM; IC50 0.1 uM; Kd 0.26 uM; IC50 0.4 uM
- FLT3 (fms related receptor tyrosine kinase 3): Kd 0.19 uM; Kd 0.56 uM; Kd 0.83 uM; Kd 0.85 uM
- FLT4 (fms related receptor tyrosine kinase 4): IC50 0.025 uM; Kd 0.3 uM; IC50 0.4 uM; Kd 1.1 uM
- FRK (fyn related Src family tyrosine kinase): Kd 0.17 uM; Kd 0.48 uM
- FYN (FYN proto-oncogene, Src family tyrosine kinase): Kd 0.36 uM; Kd 5.7 uM
- GAK (cyclin G associated kinase): Kd 0.086 uM; Kd 0.33 uM
- GMNN (geminin DNA replication inhibitor): Potency 26.6086 uM
- HCK (HCK proto-oncogene, Src family tyrosine kinase): Kd 0.36 uM; Kd 4.2 uM
- HTT (huntingtin): Potency 12.5893 uM
- HUNK (hormonally up-regulated Neu-associated kinase): Kd 4.1 uM
- IRAK1 (interleukin 1 receptor associated kinase 1): Kd 1.2 uM
- IRAK4 (interleukin 1 receptor associated kinase 4): Kd 0.075 uM
- KDR (kinase insert domain receptor): IC50 0.009 uM; IC50 0.015 uM; IC50 0.017 uM; IC50 0.022 uM
- KIT (KIT proto-oncogene, receptor tyrosine kinase): Kd 0.034 uM; Kd 0.14 uM; Kd 0.18 uM; Kd 0.26 uM
- LCK (LCK proto-oncogene, Src family tyrosine kinase): Kd 0.017 uM; Kd 0.061 uM
- LTK (leukocyte receptor tyrosine kinase): Kd 0.55 uM
- LYN (LYN proto-oncogene, Src family tyrosine kinase): Kd 0.11 uM; Kd 0.71 uM
- MAP2K1 (mitogen-activated protein kinase kinase 1): Kd 1.8 uM
- MAP2K2 (mitogen-activated protein kinase kinase 2): Kd 1.1 uM
- MAP2K5 (mitogen-activated protein kinase kinase 5): Kd 0.049 uM
- MAP3K19 (mitogen-activated protein kinase kinase kinase 19): Kd 0.98 uM
- MAP3K20 (mitogen-activated protein kinase kinase kinase 20): Kd 5.1 uM
- MAP3K4 (mitogen-activated protein kinase kinase kinase 4): Kd 3.0 uM; Kd 4.8 uM
- MAP4K1 (mitogen-activated protein kinase kinase kinase kinase 1): Kd 5.5 uM
- MAP4K2 (mitogen-activated protein kinase kinase kinase kinase 2): Kd 1.6 uM
- MAP4K3 (mitogen-activated protein kinase kinase kinase kinase 3): Kd 1.5 uM
- MAP4K4 (mitogen-activated protein kinase kinase kinase kinase 4): Kd 1.4 uM
- MAP4K5 (mitogen-activated protein kinase kinase kinase kinase 5): Kd 0.45 uM; Kd 0.51 uM
- MAPK6 (mitogen-activated protein kinase 6): Kd 1.5 uM
- MERTK (MER proto-oncogene, tyrosine kinase): Kd 1.4 uM
- MET (MET proto-oncogene, receptor tyrosine kinase): Kd 4.1 uM; Kd 5.7 uM
- MINK1 (misshapen like kinase 1): Kd 3.4 uM
- MKNK1 (MAPK interacting serine/threonine kinase 1): Kd 0.36 uM
- MKNK2 (MAPK interacting serine/threonine kinase 2): Kd 1.7 uM; Kd 3.4 uM
- MTOR (mechanistic target of rapamycin kinase): Potency 4.0912 uM; Potency 9.159 uM
- PDGFRA (platelet derived growth factor receptor alpha): Kd 0.23 uM
- PDGFRB (platelet derived growth factor receptor beta): Kd 0.088 uM; Kd 0.25 uM
- PHKG1 (phosphorylase kinase catalytic subunit gamma 1): Kd 1.1 uM; Kd 7.1 uM
- PHKG2 (phosphorylase kinase catalytic subunit gamma 2): Kd 7.9 uM; Kd 9.5 uM
- PLK4 (polo like kinase 4): Kd 0.62 uM; Kd 1.5 uM
- PRKAA1 (protein kinase AMP-activated catalytic subunit alpha 1): Kd 3.0 uM; Kd 10.0 uM
- PTK6 (protein tyrosine kinase 6): Kd 0.033 uM; Kd 0.16 uM
- RET (ret proto-oncogene): Kd 0.014 uM; Kd 0.034 uM; IC50 0.097 uM
- RIPK2 (receptor interacting serine/threonine kinase 2): Kd 0.0046 uM; Kd 0.031 uM
- RIPK4 (receptor interacting serine/threonine kinase 4): Kd 0.62 uM
- ROCK2 (Rho associated coiled-coil containing protein kinase 2): Kd 3.6 uM
- RPS6KA1 (ribosomal protein S6 kinase A1): Kd 0.4 uM
- RPS6KA6 (ribosomal protein S6 kinase A6): Kd 0.24 uM
- RPS6KB1 (ribosomal protein S6 kinase B1): Kd 1.6 uM
- SIK1 (salt inducible kinase 1): Kd 1.9 uM
- SIK2 (salt inducible kinase 2): Kd 0.43 uM
- SIK3 (SIK family kinase 3): Kd 3.9 uM
- SLK (STE20 like kinase): Kd 0.095 uM; Kd 0.096 uM
- SRC (SRC proto-oncogene, non-receptor tyrosine kinase): Kd 0.07 uM; Kd 0.17 uM; IC50 0.186 uM
- SRMS (src-related kinase lacking C-terminal regulatory tyrosine and N-terminal myristylation sites): Kd 1.9 uM
- STK10 (serine/threonine kinase 10): Kd 0.081 uM; Kd 2.4 uM
- STK32A (serine/threonine kinase 32A): Kd 5.0 uM
- STK33 (serine/threonine kinase 33): Kd 1.4 uM
- STK35 (serine/threonine kinase 35): Kd 0.056 uM
- TDP1 (tyrosyl-DNA phosphodiesterase 1): Potency 4.7318 uM
- TEK (TEK receptor tyrosine kinase): Kd 1.0 uM; Kd 3.6 uM
- TESK1 (testis associated actin remodelling kinase 1): Kd 3.7 uM
- TIE1 (tyrosine kinase with immunoglobulin like and EGF like domains 1): Kd 1.5 uM
- TNIK (TRAF2 and NCK interacting kinase): Kd 2.3 uM; Kd 3.9 uM
- TNNI3K (TNNI3 interacting kinase): Kd 2.8 uM
- TXK (TXK tyrosine kinase): Kd 3.7 uM
- TYRO3 (TYRO3 protein tyrosine kinase): Kd 0.093 uM
- ULK3 (unc-51 like kinase 3): Kd 6.4 uM
- YES1 (YES proto-oncogene 1, Src family tyrosine kinase): Potency 0.0613 uM; Kd 0.12 uM; Kd 0.28 uM

Compound: Vandetanib
